cone-rod dystrophy 10
Xenopus laevis, Alliance of Genome Resources disease annotations

A cone-rod dystrophy that has material basis in compound heterozygous mutation in the SEMA4A gene on chromosome 1q22.

Identifier: DOID:0111017
Synonyms: CORD10
Parent terms: is a cone-rod dystrophy; is a retinitis pigmentosa
Evidence codes: IEA electronic annotation

Associated genes (2):
- sema4a.L (sema domain, immunoglobulin domain (Ig), transmembrane domain (TM) and short cytoplasmic domain, (semaphorin) 4A L homeolog): implicated via orthology, IEA based on SEMA4A (Hsa)
- sema4a.S (sema domain, immunoglobulin domain (Ig), transmembrane domain (TM) and short cytoplasmic domain, (semaphorin) 4A S homeolog): implicated via orthology, IEA based on SEMA4A (Hsa)
